GOBP_CARBOHYDRATE_DERIVATIVE_BIOSYNTHETIC_PROCESS
Mus musculus, MSigDB 2026.2.Mm, GO biological process

carbohydrate derivative biosynthetic process

Exact source: GO:1901137

Members (646):
Pigw, Fut4, Ctps1, Pgam1, Pygl, Mgat4b, Tgds, G6pd2, Nppa, Pdgfb, Ndufs8, C1galt1c1, Atpsckmt, Has2, Hnf1a, Prpsap1, Gba2, Ndufb4, Tyms, Ndufa2, Insr, Ptger3, Nfkb1, Alg2, Pomgnt2,
Nus1, Cmpk2, Ndufv3, St6galnac4, Ndufa7, Rrm2, Gk2, Slc25a13, Mdh1, Ndufs4, Tyw3, Ccnd3, Galnt5, Pid1, Dolpp1, Prps1l3, Gorasp1, Atp5pf, Entpd5, Arfgef1, Ndufa3, Tgfb1, Ndst1, Nme3, Cad,
Chp1, B4galt7, Ndufb9, St3gal2, Ndufb8, St8sia3, Mesd, Magt1, Plod3, Slc35c1, Nme4, Plekha8, Cwh43, Galnt13, Csgalnact2, B3gat3, Glt28d2, Atg5lrt, Impdh2, Cda, Bmpr2, Nme2, Adcy3, Galnt14, Pigv,
Cmtm4, Colgalt1, Sptlc1, Adk, Gorab, Nme5, Extl1, Mustn1, Gata1, Pgm2, Sptlc2, Nt5e, Galntl6, Mgat3, Adcy9, Atp5mc2, Parp1, Man2a1, Rpn2, mt-Nd4, B3gnt7, Dnajc30, Pigs, B3galt6, Psen1,
Pxylp1, Myc, Pofut1, Arv1, Gucy2e, Adam10, Tmtc4, Gal3st2c, Itm2b, Umps, Ak9, Ptger2, Ak3, Cdk1, Trak2, Foxl1, Cog7, Ndufs1, Pfas, mt-Nd1, B3gnt4, Alg1, A4galt, Slc39a8, Gxylt2,
Paics, Pigt, Dctd, Atp5f1d, Man1c1, Npr2, Mgat5b, Il4, Cdadc1, B3galt5, Ddost, Ndufb11, B4galt1, Aldoa, Sec1, Galnt12, Xylt2, Ndufa11, Rfk, St3gal3, B3gnt2, Atp5f1c, Ampd1, Tmem165, Pck1,
Ostc, Hs3st3a1, Alg12, B3gat2, Pigu, Rrm2b, Adsl, Necab3, Tpi1, Gucy1a2, Slc35c2, Pigl, Hk1, Chst10, Rft1, Adcy5, Tnip1, Sgms1, Pigk, Dhodh, Mthfd1, B3galt1, Hs6st3, Papss2, Ndst4,
Hs3st5, Atp5po, Galnt9, mt-Nd3, Tet3, Gucy1b1, Slc25a12, Pomgnt1, B3gnt6, Gucy2g, Galnt15, Adcy10, Ndufv2, Ndufa8, Chst8, Ube2j1, Atp5mc1, B3galnt1, Bcl2, Ada, Atp5mc3, Ndufs6, Chst14, mt-Nd6, St6galnac1,
Ext2, Galnt3, Csgalnact1, B4galnt1, B3gat1, Gnpda2, Plcb1, Xylt1, Reck, Ndufc1, Slc2a10, Itm2c, Degs1l, B3galt9, Pigo, Fzr1, Gcnt3, Dut, Pyurf, Sdha, Pck2, Has1, Trex1, Pigh, Mdh2,
Ndufb1, Pgap4, Prkcsh, Tk2, Adcy7, Ganc, Ctps2, Gcnt1, Papss1, Cmas, Hs3st6, Prpsap2, Pgm3, Fut9, Gm6993, Gmds, Pgap3, Tkt, Stt3b, Pgk1, Stat3, Uprt, Hs3st3b1, Gal3st3, Tmem258,
Serpina1b, St6galnac2, Mgat4a, Smpd3, Large2, Pcx, Gpd1, Large1, Adss2, Crppa, Ptger4, Hprt1, Gal3st4, Dck, Slc10a7, Gk5, Gucy1b2, A3galt2, Extl3, Gucy2d, Lipa, Aatf, Ndufa12, Atp5if1, St8sia4,
Uck1, Hs3st4, Xxylt1, A4gnt, Ndufa1, Ppara, Slc35d2, Egf, Ccl21a, Aqp11, B4gat1, Ost4, Angpt1, Sdhb, Prkn, Chsy3, Ramp1, Fut7, Ext1, Pigc, Ldhc, Ago2, Ndufa13, Ndufa5, Gnptab,
Pigz, B3galnt2, Ap2a1, Fuom, Il1b, Ndufs5, Alg14, Tm9sf2, Npr3, Letmd1, Ndufs7, St6galnac6, Trip11, Cmpk1, Pigyl, Sptssa, Fam20b, Uap1l1, Ntsr1, Gmppa, Srd5a3, Amdhd2, Alg13, Gnpnat1, B3gnt5,
Adal, Hs2st1, Ugcg, Cog3, Ak4, Rxylt1, Fktn, Aprt, Mogs, St3gal1, Serpina1a, Chst1, Dpagt1, Jak3, Ndufb3, Mpi, Mgat2, Slc35d1, Fut8, Ndufs3, Mgat4d, Slc30a5, Poglut1, Hs6st2, Chst13,
Galnt6, Tet2, Adcyap1r1, Ostn, Rpn1, Ogt, Fa2h, Ndufb2, Chst11, Ndufa6, Gfpt1, Chst9, Pigf, Chpf, Hs6st1, Galnt10, St3gal6, B4galt5, Ncstn, Gal3st1, St6gal1, Map2k1, Gfpt2, Chst7, Ndufb7,
Dpm2, St8sia6, Ccdc134, Has3, Mgat4f, Uggt1, Ccl19, Ndufb5, Slc25a10, Mgat5, Pigq, Hs3st2, Ctnnb1, Npr1, Abca7, Lcmt2, St3gal4, Galnt16, Chsy1, Pate6, Ndufa10, Pigp, Chst5, Dse, Nudt2,
Mgat1, mt-Nd2, Engase, Atp5pd, Mest, Ganab, Chst3, St3gal5, Eno1, Tcf7l2, Sdhc, Uxs1, B3gnt3, Gfus, Tmtc2, Gxylt1, Ep300, St6gal2, Acer2, Golga2, Tmem260, Igf1, Derl3, Ndufab1, Tusc3,
Atp5f1e, Adss1, Fut2, Gnpda1, Pmm1, Gpaa1, Atp5pb, B4galt4, Pigm, Fut1, Alg11, Bmpr1b, Gart, Adcy6, Pdgfrb, Fpgt, Phlda1, Atp5mf, Fam210b, Cox6b2, Uck2, Atp5f1b, Mgat4e, Impdh1, Pigg,
Tyw5, Tyw1, Nme1, Nppb, Gmppb, Vcp, Uggt2, mt-Nd4l, Hbegf, Soat1, Pigx, B3gnt8, Galnt18, Dguok, Abcc5, B3glct, Trmt12, Hexa, Cers2, Dtymk, St8sia5, Entpd6, Galnt4, Adcy4, Npc1,
Entpd1, mt-Atp6, Nanp, B4galt3, Cartpt, Atp4b, Gltp, Il33, G6pdx, Alg8, Il15, Adcy2, Acan, Hs3st1, Krtcap2, Tmtc3, Galnt7, Upp1, Bace2, Alg3, Atp7a, Gba1, Alg5, Ndst3, Pofut2,
Dpy19l1, Dpm3, Adcy8, Nans, Prps1, Pgap2, Gdpd5, Tmem59, Atp5me, Sphk2, Nme7, Atp5f1a, B3galt2, Gmpr2, Ppat, Fkrp, Pigb, Pth2, Mppe1, Cant1, Nme6, Gucy2c, Chpf2, Cox11, Alg6,
Stoml2, Pomt2, Pmm2, Gk, Ednrb, Cltc, Ldhd, Alg10, Galnt1, Pomt1, Dpm1, St8sia2, Degs1, Tmtc1, Gucy1a1, Gapdh, Ndufs2, Ampd2, Tmsb4x, Guk1, St6galnac3, Ndst2, Abca2, Fcsk, Uckl1,
Itm2a, Atp5mg, Ust, Sccpdh, Pnp, Ndufb6, Gal3st2, Piga, Ugdh, Galnt17, Uap1, Prps2, Adcy1, Ndufv1, Upp2, Rrm1, Tbpl1, Poglut3, Tafazzin, Nme9, Eogt, Lipc, Nagk, Vangl2, B4galnt2,
Ak2, Slc35b2, Gmps, Ndufc2, Bcl2l13, Dhdds, Pign, Glce, Tk1, Acot8, Cytl1, Sdhd, Antkmt, Gcnt2, Dolk, Ugt8a, Man2a2, Adcyap1, B3gnt9, Ndufb10, C1galt1, Man1b1, Chst12, Dnph1, Pofut4,
Necab1, Frey1, Slc35g3, Gmpr, Slc39a13, Slc25a35, Tet1, Trem2, Vegfb, Ampd3, mt-Atp8, Ggta1, Ndufa9, Slc4a10, mt-Nd5, B3galt4, St6galnac5, Necab2, Gne, Ak1, Ces2a, Gucy2f, Golph3, Bcl2l1, Galnt2,
Dad1, Alg9, Slc2a4, Pawr, Fam3a, Stt3a, Pgap1, Pomk, Atic, Mgat4c, Pofut3, Galnt11, 6430550D23Rik, Kdsr, Nppc, Lmf1, Shmt1, Qng1, Poglut2, St8sia1, B4galt6
